cGMP binding
Homo sapiens, Harmonizome dataset GO Molecular Function Annotations 2025

Interacting selectively and non-covalently with cGMP, the nucleotide cyclic GMP (guanosine 3',5'-cyclophosphate). (Gene Ontology, GO_0030553)

Link: http://amigo.geneontology.org/amigo/term/GO:0030553
Set type: molecular function
Association: gene-molecular function associations from curated gene annotations
Measurement: association by literature curation

Genes (11):
PDE5A, PDE10A, PDE11A, CNGA2, CNGA1, CNGB1, RAPGEF2, CNGA3, CNGA4, PDE2A, CNGB3
